ZNF816 (zinc finger protein 816)
Homo sapiens, ChEA3 tissue library, all tissues

Content: genes co-expressed with the factor in samples of this tissue

Co-expressed genes (300):
CTD-2285G11.1, MS4A15, RP11-173A8.2, CTC-559E9.13, ABHD17AP4, ABHD17AP5, ANKRD20A8P, ZGRF1, RP11-271C24.3, ZNF676, TMEM265, TRMT112P3, ENO1P1, XAGE2, GEMIN2, MTCYBP7, ZNF99, PSMD12P1, MTATP6P27, MRPL35P3, CTD-2643K12.1, ECEL1P2, ARHGAP8, SLC28A3, PRPF39,
SNUPN, FAM135A, CYCSP35, ADGRV1, AC074141.3, TRPM6, ESRRAP2, SRSF7, TRMT11, DUX4L18, PPP2R5E, FIGN, FTH1P22, MTND2P31, PPP1R21, AC019097.7, HSPA8P15, DSN1, OR7E148P, FERMT2, NPM1P47, MATCAP2, AC156455.2, HAUS2, DNAJC15,
TMEM267, SLC19A2, UBBP3, RP11-55J15.2, TXN2, DHX33, RP5-961K14.2, ABRAXAS1, EDARADD, HSPBAP1, ZNF665, EEF1A1P20, LSM12, RP11-778D9.4, RP11-551L14.4, MFSD11, SH2D6, RP11-613M10.8, IKBKB, TIA1, RP11-1212A22.4, VEZT, CENPE, METAP1D, TRIML2,
RNF125, KIAA1614, OR4F13P, PABPC1L, NCR1, AURKA, CTR9, C1orf174, MIXL1, CIRSR, PKNOX1, ZNF273, MAP3K9, RNF38, CTC-250P20.2, EIF2A, CD160, ZNF736P9Y, COQ6, ZNF730, CTC-479C5.12, BCDIN3D, HDIP1, TIMM10B, AC105339.1,
GTSF1, RP11-566K19.12, CC2D2B, TICRR, MMP24OS, DSTNP2, ABHD17AP3, MXD3, BCL2L14, DUXAP7, NBDY, SRRM3, RP11-209M4.1, RP11-355K23B.1, AEBP2, RNF212, TMEM138, ZCCHC7, ICE2, PEX1, RP11-57A24.2, DIS3L, MCPH1, TRIM73, PARD6B,
RP11-454L9.2, FBXW12, DUSP19, RP1-99E18.2, RP11-586D19.1, RP11-382D8.5, ZNF137P, HSP90B3P, DIP2A, CYP3A43, RPL5P24, SENP6, TRA2A, HCAR1, PRKY, SLC25A51, MTND4P16, CEACAM22P, IGKV2OR22-4, STRN3, KLHDC1, FUT2BP, FBXO27, RP11-231C14.4, CTD-2206N4.4,
DCX, TIMM8A, MBTPS2, AC007041.2, MDM4, ATP5MGP4, COMMD1, FAM161A, MPV17, RGPD6, DNMT3L, CTD-3105H18.14, SLC9B1, TMEM156, AQP6, RFX2, PSME3IP1, RP11-358L22.2, TMEM213, AP006285.1, AP006285.2, CTC-281F24.3, SPACA7, RP3-465N24.5, RP11-193H5.7,
ZNF684, SHQ1, SLC6A20, ZNF518B, RSU1P2, RP11-151G12.2, HRH4, PTGES3P2, RPL4P6, USHBP1, PAN3, SLC25A45, RP11-543B16.1, CTB-50L17.14, ORC3, TSSC2, TSN, MTND1P22, ZBTB8B, PKDREJ, WDR97, PRIMPOL, ZNF850, CXADRP3, ZNF807P,
MGAM2, RP13-39P12.2, AC008565.1, RPS11P6, MTFMT, MTND2P28, RP1-179N16.3, ADK, RP3-499B10.3, PPAT, IRAK4, LIPT1, MRPL9, GUSBP2, NKX2-2, RP11-1275J23.3, AP000354.2, AC005176.2, ATAD2B, VEPH1, IZUMO2, TMEM78, LMO1, ZNF713, TULP1,
PKMP3, AC024592.12, CENPC, BCL2L15, TGFBR3, AL078584.1, GART, RP5-1000K24.2, PDE6A, MTRES1, TCF23, RP4-669L17.8, CDADC1, OLA1P2, KLRC1, ZNF121, SRARP, AL049794.1, LAMA1, NCMAP, SPATA2, AC027612.3, OR7E126P, SLC19A4P, PAM16,
RP5-859M6.1, RPS12P21, GAPDHP51, ZNF600, MTCO1P18, PAPOLB, AC009967.3, SLC35B3, PRKRIP1, RP11-111F16.2, SLMAP, NANOGP1, C2orf81, POLR2J3, IK, RP11-927P21.5, C2orf68, NPM1P36, CLTRN, BIN2, CHMP3, RP11-193E15.4, CTD-2021A8.3, IGLV6-57, SERF1A,
TMEM126B, MROH7-TTC4, CATSPER2P1, HNRNPA1P56, RAD51D, PDE4C, CFAP74, MMGT1, TRIM61, NACA2, LINC00674, PANO1, CYP3A7-CYP3A51P, DMBX1, SS18, DAND5, CRX, RP11-351I24.3, TRMT10B, RP11-252I14.2, RP11-162A12.3, GAB1, GINS4, RP1-217P22.2, C1orf56
